Phenotype: increased histone H3-K4 acetylation at LTR during vegetative growth
Species: Schizosaccharomyces pombe
Database: PomBase single-locus phenotype annotations
Description: A cellular process phenotype observed in the vegetative growth phase of the life cycle in which acetylation of lysine at position 4 of histone H3 occurs to a greater extent than normal at long terminal repeat (LTR) regions.
Identifier: FYPO:0008257
Parent terms: is a increased histone H3-K4 acetylation during vegetative growth

Genes whose perturbation gives this phenotype (1):
- set1 (histone H3-K4 methyltransferase Set1): set1-F (fusion_or_chimera, Not assayed or wild type, Chromatin immunoprecipitation experiment) PMID:25356590
